protein O-linked glycosylation via fucose
Danio rerio, Gene Ontology annotations

A glycoprotein biosynthetic process starting with the covalent linkage of a fucose via an alpha-glycosidic bond to the oxygen atom of a serine or threonine side chain in a protein, which can be further elongated with the sequential addition of sugar units resulting in the formation of a protein O-linked glycan. This modification typically occurs within specific motifs, such as EGF-like or thrombospondin type-1 repeats.

Identifier: GO:0036066
Parent terms: is a protein O-linked glycosylation
Aspect: biological process
Evidence codes: IBA biological aspect of ancestor; IEA electronic annotation; IMP mutant phenotype

Genes annotated directly (4):
- fcsk (fucose kinase): acts upstream of or within, IMP PMID:40049660
- fut8a (fucosyltransferase 8a (alpha (1,6) fucosyltransferase)): involved in, IEA
- fut8b (fucosyltransferase 8b (alpha (1,6) fucosyltransferase)): involved in, IEA
- pofut1 (protein O-fucosyltransferase 1): involved in, IEA; IBA
